Organism: Rattus norvegicus
Source: Gene Ontology annotations
Aspect: biological process
Evidence codes: IEA electronic annotation; IMP mutant phenotype; ISO sequence orthology

Genes annotated directly (2):
- Adra1a (adrenoceptor alpha 1A): involved in, IMP (part of positive regulation of vasoconstriction; part of positive regulation of cardiac muscle contraction) PMID:19011682
- Adra2a (adrenoceptor alpha 2A): involved in, IEA; ISO

GO term: phospholipase C-activating adrenergic receptor signaling pathway
A phospholipase C-activating receptor G protein-coupled receptor signaling pathway initiated by ligand binding to an adrenergic receptor on the surface of a target cell, and ending with the regulation of a downstream cellular process, e.g. transcription.
Identifier: GO:0071882
Parent terms: is a phospholipase C-activating G protein-coupled receptor signaling pathway; is a adrenergic receptor signaling pathway
